# STEAP4

Organism: Homo sapiens
Source: miEAA, miRTarBase mature

microRNAs (19):
hsa-miR-3938, hsa-miR-3529-3p, hsa-miR-6758-3p, hsa-miR-3065-5p, hsa-miR-99a-5p, hsa-miR-548h-3p, hsa-miR-548z, hsa-miR-204-5p, hsa-miR-2681-5p, hsa-miR-211-5p, hsa-miR-623, hsa-miR-148b-3p, hsa-miR-6832-3p, hsa-miR-548ac, hsa-miR-5006-3p, hsa-miR-4755-5p, hsa-miR-548d-3p, hsa-miR-548bb-3p, hsa-miR-3613-3p
